adult antennal lobe projection neuron VA5 lPN
Drosophila melanogaster, Alliance of Genome Resources curated wild-type expression

Adult uniglomerular antennal lobe projection neuron from the lateral neuroblast (ALl1) dorsal hemilineage with dendrites that mainly innervate antennal lobe glomerulus VA5 (Bates et al., 2020). The axons of these neurons innervate the lateral horn. There are around three of these per hemisphere, they fasciculate with the medial antennal lobe tract and they are cholinergic (Bates et al., 2020).

Identifier: FBbt:00067366
Synonyms: VA5 lPN; VA5_lPN
Parent terms: is a adult uniglomerular antennal lobe projection neuron lPN; is a Notch OFF hemilineage secondary neuron; is a adult olfactory projection neuron; is a antennal lobe projection neuron to mushroom body; is a adult antennal lobe projection neuron to lateral horn; is a adult cholinergic neuron; is a medial antennal lobe tract projection neuron

Genes expressed here (3):
- vvl (ventral veins lacking): (adult stage, immunohistochemistry) PMID:17276922
- Chi (Chip): (adult stage, immunohistochemistry) PMID:17276922
- tup (tailup): (adult stage, immunohistochemistry) PMID:17276922
